L-methionine metabolic process
Macaca mulatta, Gene Ontology annotations

The chemical reactions and pathways involving L-methionine (2-amino-4-(methylthio)butanoic acid), a sulfur-containing, essential amino acid found in peptide linkage in proteins.

Identifier: GO:0006555
Synonyms: methionine metabolism
Parent terms: is a sulfur amino acid metabolic process; is a proteinogenic amino acid metabolic process
Child terms with annotated genes: L-methionine catabolic process (1); L-methionine cycle (10); L-methionine biosynthetic process (5)
Aspect: biological process
Evidence codes: IEA electronic annotation

Genes annotated directly (1):
- MTHFR (methylenetetrahydrofolate reductase): involved in, IEA

Further genes annotated to more specific terms (15):
- A0A1D5QU76
- ADI1 (acireductone dioxygenase 1)
- AHCY (adenosylhomocysteinase)
- AHCYL1 (adenosylhomocysteinase like 1)
- AHCYL2 (adenosylhomocysteinase like 2)
- APIP (APAF1 interacting protein)
- BHMT2 (betaine--homocysteine S-methyltransferase 2)
- ENOPH1 (enolase-phosphatase 1)
- GNMT (glycine N-methyltransferase)
- MAT1A (methionine adenosyltransferase 1A)
- MRI1 (methylthioribose-1-phosphate isomerase 1)
- MTAP (methylthioadenosine phosphorylase)
- MTR (5-methyltetrahydrofolate-homocysteine methyltransferase)
- MTRR (5-methyltetrahydrofolate-homocysteine methyltransferase reductase)
- NIT2 (nitrilase family member 2)
